Gene list: MPT_INCREASED_LIPOMA_INCIDENCE
Species: Mus musculus
Database: MSigDB 2026.2.Mm, tumour phenotype ontology
Description: greater than the expected number of a benign neoplasia derived from lipoblasts or lipocytes of white or brown fat, occurring in a specific population in a given time period
Exact source: MP:0010343

Members (6):
Brca1, Efna1, Pinx1, Tet1, Trp53, Usp24
